Joint hyperflexibility
Homo sapiens, Enrichr library DisGeNET

Set type: genes associated with a disease
Resource: https://www.disgenet.org

Genes (113):
OBSL1, PTPN11, LMX1B, NOTCH3, PRDM5, NRAS, NOTCH2, XYLT1, OCRL, SIN3A, ARID1A, CPAP, EXT1, RPS6KA3, UPF3B, FLNA, ORC1, FBLN5, FGD1, FGFR3, ALDH18A1, TNXB, STAT3, ANTXR1, SMARCE1,
A2ML1, NFIX, PYCR1, COL5A2, KDM6A, COL11A1, ATP7A, SMARCA4, PLK4, PTCH1, ELN, HOXD13, RBBP8, TRPS1, KAT6B, ARID1B, WDR19, B3GALT6, MED12, RRAS, CDT1, ATR, ADAMTS2, RASA2, TGFB2,
ZDHHC9, SRCAP, PTDSS1, CDC6, CEP152, FBN1, LZTR1, COL1A2, COL2A1, SOX11, SKI, HDAC4, CANT1, COL9A1, CDC45, COL9A3, COL5A1, RIT1, KRAS, GMNN, COL1A1, PIK3CA, EFEMP2, PCNT, ARID2,
HRAS, VPS13B, C1S, RAP1A, SLC2A10, SMARCB1, ORC4, SOS2, IFT122, SOS1, PIK3R1, CENPE, RAF1, EFNB1, CCDC8, C1R, BRAF, IFT52, PLOD1, WDR35, ATRIP, TRAIP, ORC6, KMT2D, GORAB,
COL9A2, COMP, RAP1B, LONP1, NPR2, PTHLH, FLNB, ABCC9, IFT43, CUL7, ZNF469, KIF22, COL3A1
